Intraocular Lymphoma
Homo sapiens, DisGeNET, all sources

UMLS: C0281658
Class: Neoplastic Process

Score below 0.1, mostly text-mined (19):
IL10, IGH, HAMP, ASIP, ASPA, BCL2, BCL6, C3, CAT, MS4A1, IL6, MAPK8, CXCL12, CDR3, ATG5, A1CF, KRT20, ROPN1L, ASPM
